Organism: Bos taurus
Source: Gene Ontology annotations
Aspect: molecular function
Evidence codes: ISS sequence or structural similarity

Genes annotated directly (1):
- KLHL20 (kelch like family member 20): enables, ISS

GO term: type II interferon binding
Binding to type II interferon, also known as interferon-gamma.
Identifier: GO:0019964
Synonyms: IFN-gamma binding; IFNG binding
Parent terms: is a interferon binding
